# regulation of centrosome duplication

Organism: Mus musculus
Source: miEAA, miRPathDB GO Biological process mature

microRNAs (3):
- mmu-miR-206-3p
- mmu-miR-1a-3p
- mmu-miR-222-3p
